Organism: Homo sapiens
Source: DSigDB
Evidence: approved drug, PubChem bioassay activity

Targets (2):
- ABCC8 (ATP binding cassette subfamily C member 8)
- KCNJ11 (potassium inwardly rectifying channel subfamily J member 11)

Compound: Sodium butamide
